Disease: immunodeficiency 27A
Species: Danio rerio
Database: Alliance of Genome Resources disease annotations
Description: A primary immunodeficiency disease characterized by high circulating levels of IFNG, failure of cellular responses to IFNG, and early and often fatal mycobacterial infections that has material basis in homozygous or compound heterozygous mutation in the IFNGR1 gene on chromosome 6q23.3.
Identifier: DOID:0111955
Synonyms: autosomal recessive mendelian susceptibility to mycobacterial diseases due to partial IFNgammaR1 deficiency; autosomal recessive mendelian susceptibility to mycobacterial diseases due to partial interferon gamma receptor 1 deficiency; autosomal recessive MSMD due to partial IFNgammaR1 deficiency; autosomal recessive MSMD due to partial interferon gamma receptor 1 deficiency; IFNGR1 DEFICIENCY, AUTOSOMAL RECESSIVE; IMD27A
Parent terms: is a autosomal recessive disease; is a primary immunodeficiency disease; is a Nontuberculous Mycobacterium Infections
Evidence codes: IEA electronic annotation

Associated genes (1):
- ifngr1l (interferon gamma receptor 1-like): implicated via orthology, IEA based on IFNGR1 (Hsa)
